# ZNF148 (zinc finger protein 148)

Organism: Homo sapiens
Source: ChEA3 tissue library, urinary
Content: genes co-expressed with the factor in samples of this tissue

Co-expressed genes (300):
PIK3CA, DCUN1D1, ROCK2, APPL1, RSBN1, BBX, ZBTB41, ZNF654, STAG1, ERBIN, SP3, ATF2, SUCO, MAN1A2, DNAJB14, EVI5, EPC2, KIDINS220, MIER1, CLOCK, RASA2, UBR3, ZNF644, SENP7, ATAD2B,
FBXO11, VPS54, RUFY3, LCORL, EDEM3, RO60, TRIP12, TSGA10, MAP3K2, TLK1, REST, ARHGAP5, KIAA0232, SESTD1, ZBED6, ZBTB20, PTPN4, LARP1B, SETD2, PPP4R3B, ACAP2, DENND1B, TBC1D19, CSRNP3, BMPR2,
TTC14, CAMK2D, STAM2, ARL5A, RBMS1, CRBN, ASH1L, EPS15, BLTP1, SOS1, DNM3, CNOT6L, SPATA6, FNBP1L, KLHL24, CLASP1, EXOC1, PIKFYVE, MAB21L2, USF3, KANSL1L, SF3B1, N4BP2, GOLGA4, FOXN2,
ELF2, SNX13, CDC73, CERT1, RCOR3, PDIK1L, GCC2, DNAJC13, GOLGB1, PPP1CB, AASDH, SPAST, ZYG11B, RP11-52I18.1, CUL3, USP34, MKLN1, MSL2, PARD3B, FOXP1, MBD5, SLC25A36, MAGI3, TCEA1P2, ERBB4,
MBNL1, SOCS5, FAM117B, PDS5B, TBL1XR1, VAMP4, SMARCAD1, UBXN4, ARMC8, CARF, MAP3K1, PPP3CA, PNPT1P1, GIGYF2, PRMT9, CDC14A, ANKRD17, MFN1, POGLUT1, TRMT13, NIPBL, INO80D, TOGARAM1, CHD9, MAP4K3,
RFX3, NFIA, POLR2M, PPP1R12A, KLHL20, STRN3, MYNN, NBEAL1, FRMD4B, GSK3B, TBCK, SKIL, BCAS2P2, FMO6P, TASOR, PUM2, CCNT2, NEK1, KCNT2, SPATA1, CREBRF, AC005042.2, CENPC, MFSD8, RP13-1056D16.2,
RP11-512F24.1, TRIP11, FAM133DP, GDAP2, MTRNR2L12, DHFR2, FER, BAZ2B, RALGAPA1, HYCC2, PKN2, CSNK1G3, RPL7P14, ANKRD13C, NCOA1, BOD1L1, CATSPERT, CCDC191, RP11-548H18.2, HSP90AA5P, RP11-275F13.3, CDC42P6, ZNF106, STRN, NECTIN3,
WDFY3, AC011242.5, DNAH7, FRYL, ZBTB11, SCB-64M4.1, KLHL27, HOOK1, METTL14, BTBD8, B3GALT2, NEK7, SPATA2P1, CEP162, DHX36, MED28P3, CFAP97, CYP20A1, SWT1, DCAF17, ZFYVE16, ARFIP1, MITF, EPM2AIP1, AC026348.1,
AC007256.5, FIP1L1, PDS5A, BMP2K, PLEKHA3, NSRP1P1, UBE2W, MTND1P16, SP4, PHLDB2, KCNAB1, SSX7, RGPD1, SLC4A7, RP11-548K12.1, SCAPER, RAC1P2, UBR1, CREB1, RP11-430L17.1, ATP8A1, QKI, AKR1B10P2, RAPGEF2, ZNF124,
PDCD10, HECTD1, RALGPS2, LMBRD2, LRP6, VCPIP1, ASXL2, PBRM1, DPP8, MARCHF7, AC069063.2, CCDC186, GORAB, PSMD8P1, RP11-296O14.2, REV1, RP11-177C12.4, ZNF441, RPS3AP12, AFTPH, ATP2B1, PURA, RP11-457K10.2, KRCC1, LRRTM2,
SULT1C3, RASAL2, AC159540.14, KCNMB2, VEZF1, ZEB2P1, ZEB2, PPP4R2, ATP7A, RP11-629F19.1, RC3H1, PCM1, PCMTD1, ATP5MGL, RBMS3, TRNT1, NECTIN4-AS1, KRABD5, RPS6KC1, TEC, RP11-775J23.2, NEK11, RP11-10L12.2, TAF9BP1, SCYL3,
SCAF11, IL5RA, USP53, BTLA, SLC10A7, LIN54, SEPSECS, GPR52, SSX5, BMPR1B, RP11-673E1.3, AC023271.1, RAB6C, KPNA4, SLF2, LZTFL1, TNRC6B, TRPC1, HTR3B, RP11-271C24.3, PIK3C2A, BIRC6, RPL5P4, CC2D2A, DOK6
